Organism: Homo sapiens
Source: Enrichr library Rummagene kinases
Set type: gene sets mined from supplementary tables of open-access papers
Resource: https://rummagene.com/

Genes (28):
ADAR ANO2 ARMCX3 BRWD3 C2CD4C CDC42BPA CMTM4 CYP2U1 DCLK3 DNAJB1 ELK3 GABPB2 HSPA8 JKAMP KDM5C MCM2 MKNK2 NPEPPS RAET1E RAET1G RAET1L REEP2 RFK SACK1B SEC16A
SLC52A1 SLC52A2 TLCD3A

Set: PMC10363146-41598 2023 38681 MOESM1 ESM.pdf-416-MAP3K2 MAP3K2
Study: PMC10363146
